# PMC4416014-pone.0125585.s010.xls-d -BNC network-Interactor A BNC1

Organism: Homo sapiens
Source: Enrichr library Rummagene transcription factors
Set type: gene sets mined from supplementary tables of open-access papers
Resource: https://rummagene.com/

Genes (600):
ABAT, ABCA1, ABCA6, ABCB1, ABCB4, ABCC5, ABCG5, ABL1, ABL2, ACACB, ACADVL, ACLY, ADAP2, ADD2, ADH5, ADM, ADRA1B, AFP, AGER, AGT, AHR, AHSG, AKR1B1, AKR1C1, AKR1C2,
AKR1C3, AKR1C4, AKT1, ALAS2, ALB, ALDH2, ALPG, ALPI, ALPP, ALS2, APAF1, APCS, APOA1, APOB, APOC1, APOC3, APP, AQP3, AR, ARHGAP17, ARHGDIA, ARL4C, ASNS, ASS1, ATM,
ATP2A2, ATP5F1B, ATP6V1E1, ATR, B2M, BACE1, BAK1, BAX, BAZ1A, BCL2, BCL2A1, BCL2L1, BCR, BID, BIRC2, BIRC3, BIRC5, BIRC8, BLCAP, BMP6, BMPR2, BRCA1, BTG1, BUB1, BUB1B,
C3, CALCOCO2, CALCRL, CASP1, CASP2, CASP3, CASP7, CASP8, CAT, CAV1, CCL18, CCL2, CCL3, CCL3L1, CCL3L3, CCL5, CCN2, CCNA2, CCND1, CCNE1, CCR5, CCR7, CDC42, CDCA8, CDK1,
CDK2, CDK4, CDK6, CDKN1A, CDKN1B, CDKN2A, CEBPA, CEBPD, CES1, CES1P1, CFTR, CGA, CHAT, CHEK1, CHN1, CHRFAM7A, CHRNA4, CHRNA7, CHUK, CKB, CLK2, CLU, CNOT2, COL1A1, COL6A1,
COL7A1, COMT, CPT1A, CR1, CR1L, CREB1, CREBBP, CREM, CRKL, CRP, CSF2, CSH1, CSH2, CSHL1, CST3, CST6, CTF1, CTNNB1, CTSL, CTSV, CX3CR1, CXCL1, CXCL12, CXCL2, CXCL3,
CXCR3, CXCR4, CYC1, CYCS, CYP11A1, CYP1A2, CYP2A13, CYP2A6, CYP2A7, CYP2C18, CYP2C19, CYP2C9, CYP2D6, CYP2D7, CYP2E1, DAZAP1, DCK, DCP1A, DDIT3, DDX3X, DENND5A, DHCR24, DIABLO, DKC1, DLGAP5,
DMTN, DNAJB11, DNAJB9, DNMT1, DNMT3B, DOCK2, DOCK3, DSG3, DUSP1, DUSP4, DUSP5, DUSP6, DYNLRB1, E2F1, E2F2, E2F3, E2F4, E2F5, E2F6, EGF, EGFR, EGR1, ELL2, ENC1, ENO1,
ENO3, EPAS1, ERCC1, ERF, ESR1, ESR2, ESRRA, ESRRB, ESRRG, ETS2, EVI2A, F11R, F13A1, F2, F2R, F2RL1, F8, F9, FABP1, FABP3, FAS, FASLG, FASN, FBN1, FBN2,
FBXW2, FCGR2A, FCGR2B, FCGR2C, FDPS, FGA, FGF1, FGF10, FGF2, FGF4, FGF5, FGF7, FGFR1, FGFR2, FGFR4, FGR, FLT4, FOS, FOSL2, FOXA1, FTH1, FTL, G6PD, GABBR1, GABPA,
GABRA1, GABRA2, GABRA4, GABRB3, GABRG2, GAD1, GADD45A, GALK1, GATA1, GATA2, GBA1, GBE1, GCLC, GFAP, GH1, GH2, GLRX, GNAI3, GNAS, GNS, GPX2, GRB2, GRB7, GRM7, GRN,
GSK3B, GSR, GSTA1, GSTA2, GSTA3, GSTA5, GSTP1, GUCY1A1, GZMK, H2AX, HDAC1, HES1, HEY1, HEY2, HFE, HGF, HIF1A, HMBS, HMGB1, HMGCR, HMGCS1, HMOX1, HNF4A, HNRNPA3, HNRNPH2,
HPRT1, HRAS, HSPA1B, HSPA5, HSPB1, HSPE1, HTRA2, ICAM1, ID2, IFI27, IFI27L1, IFI27L2, IFIT1, IFIT1B, IFIT2, IFIT3, IFNG, IGF1R, IGFBP3, IKBKB, IL13, IL1A, IL1B, IL2, IL2RB,
IL4, IL5, IL7R, ING3, INPPL1, INS, INSIG1, IRF2BP1, IRS1, ITGA11, ITGA6, ITGAM, ITGAX, ITGB1, JUN, JUND, KCNA5, KIF20B, KIF2C, KLF10, KLF6, KLK1, KPNA4, KRT18, KRT5,
LANCL1, LDLR, LEP, LIPE, LMCD1, LMNB1, LRP1, LRP5, LYN, MAFF, MAFG, MAFK, MAL2, MAN1A2, MAP1LC3B, MAP1LC3B2, MAP2K1, MAP2K2, MAP3K1, MAP3K8, MAPK1, MAPK14, MAPK3, MAPK8, MAPK9,
MAPT, MARCHF1, MARK4, MCL1, MCTS1, MDM2, ME1, MET, MFN1, MGMT, MIPEP, MKI67, MMP1, MMP2, MMP7, MMP9, MT-ND4, MT1X, MT2A, MTHFD1, MTOR, MX1, MX2, MXD1, MYB,
MYBL2, MYL1, NAA10, NAMPT, NCF1, NCF1B, NCF1C, NCF2, NCOA1, NCOA2, NDUFV1, NEDD9, NES, NFE2, NFE2L1, NFE2L2, NFKB1, NFKBIA, NFKBIB, NFYA, NINL, NKX3-1, NOS3, NOTCH1, NOTCH3,
NOX4, NPY, NQO1, NR0B2, NR1H2, NR1H3, NR2F1, NR3C1, NRIP1, NUP88, PAICS, PAK4, PARP1, PARP4, PCNA, PCYT1A, PDAP1, PDCD10, PDGFRA, PDZK1, PDZK1P1, PECAM1, PELI1, PF4, PF4V1,
PGD, PGR, PICALM, PIM1, PLAT, PLAU, PLAUR, PLD1, PLD2, PLK1, PLK4, PLOD2, PMAIP1, PNN, PNRC1, POLB, POLD1, POLM, POR, PPARA, PPARD, PPARG, PPARGC1A, PPP2R5E, PRDM5,
PRDX1, PRDX3, PRDX5, PRKCA, PRKCD, PRKCZ, PRKDC, PRNP, PROC, PRPF6, PRSS23, PSEN2, PSMB5, PSMD2, PTEN, PTGDS, PTGR1, PTGS2, PTK2, PTPRK, RAB5A, RAB8B, RAC1, RAD23A, RAD9A,
RAP1A, RARA, RASGRP1, RB1, RBBP8, RELA, RELB, REPIN1, RGS19, RHOA, RHOB, RHOC, RPL27A, RPS6KA1, RPS6KB1, RRAGA, RRM2B, RXRA, S100B, SAT1, SCAND1, SCD, SCG5, SDC2, SELE,
SEPTIN11, SERPINC1, SERPINE1, SESN2, SIRT1, SLC16A1, SLC2A1, SLC38A2, SLC7A11, SLC8A1, SMAD2, SMAD3, SNAPC5, SNCA, SOD1, SOD2, SP2, SPRY2, SREBF2, SRP54, SRSF1, SRXN1, STAT1, STAT3, STAT5B,
STK39, SULT1A1, SULT1A2, SULT1A3, SULT1A4, TAF7, TARDBP, TAS1R2, TERF2, TFAP4, TFRC, TGFB1, TJP1, TK1, TLR2, TLR4, TMEM97, TNF, TNFAIP3, TNFRSF10A, TNFRSF10B, TNFRSF10C, TNFRSF10D, TNFRSF21, TNFSF10,
TOB1, TOP1, TOP2A, TP53, TRAF1, TRIB1, TRIM16, TRIM16L, TTN, TXN, TXN2, TYR, UBE2C, UBE2D1, UCHL1, UGT1A1, VCAM1, VCP, VDR, VEGFA, VRK2, VTN, XBP1, XIAP, ZFP36

Study: PMC4416014
